# WP93 IL 4 signaling pathway

Organism: Mus musculus
Source: miEAA, miRWalk Pathways mature

microRNAs (43):
- mmu-let-7b-5p
- mmu-miR-101a-3p
- mmu-miR-106b-5p
- mmu-miR-124-3p
- mmu-miR-126a-3p
- mmu-miR-126a-5p
- mmu-mir-132
- mmu-miR-132-3p
- mmu-miR-136-5p
- mmu-miR-141-3p
- mmu-miR-143-3p
- mmu-miR-145a-5p
- mmu-miR-146a-5p
- mmu-miR-149-5p
- mmu-miR-150-5p
- mmu-miR-155-5p
- mmu-miR-15a-5p
- mmu-miR-17-5p
- mmu-miR-181a-5p
- mmu-miR-19b-3p
- mmu-miR-1a-3p
- mmu-miR-200b-3p
- mmu-miR-200c-3p
- mmu-miR-20a-5p
- mmu-miR-223-3p
- mmu-miR-26a-5p
- mmu-miR-297a-5p
- mmu-mir-29a
- mmu-miR-301b-3p
- mmu-miR-324-3p
- mmu-miR-326-3p
- mmu-miR-340-5p
- mmu-miR-375-3p
- mmu-miR-425-5p
- mmu-miR-451a
- mmu-miR-466h-5p
- mmu-mir-483
- mmu-miR-483-5p
- mmu-miR-541-5p
- mmu-miR-709
- mmu-miR-758-3p
- mmu-miR-7b-5p
- mmu-miR-9-5p
